microRNA set: CUCCACU
Species: Mus musculus
Database: miEAA, miRBase Seed family mature

microRNAs (1):
- mmu-miR-6974-3p
